microRNA set: NVL
Species: Homo sapiens
Database: miEAA, NPInter mature

microRNAs (19):
hsa-miR-138-1-3p, hsa-miR-145-3p, hsa-miR-186-3p, hsa-miR-199a-5p, hsa-miR-199b-5p, hsa-miR-21-3p, hsa-miR-212-5p, hsa-miR-25-3p, hsa-miR-302a-3p, hsa-miR-302b-3p, hsa-miR-302d-3p, hsa-miR-3064-3p, hsa-miR-324-3p, hsa-miR-330-3p, hsa-miR-409-5p, hsa-miR-488-3p, hsa-miR-493-5p, hsa-miR-5195-3p, hsa-miR-6835-3p
